# protein geranylgeranylation

Organism: Sus scrofa
Source: Gene Ontology annotations
Aspect: biological process
Evidence codes: ISS sequence or structural similarity

The covalent attachment of a geranylgeranyl group to a protein.

Genes annotated directly (1):
- RABGGTA (Rab geranylgeranyltransferase subunit alpha): involved in, ISS

Identifier: GO:0018344
Synonyms: protein amino acid geranylgeranylation
Parent terms: is a protein prenylation
